# Dentate gyrus granule cells, Brain

Organism: Mus musculus
Source: singleCellBase
Tissue: Brain

Markers, PMID 32615087 (1):
- Prox1 (prospero homeobox 1)

Papers: Microglial Remodeling of the Extracellular Matrix Promotes Synapse Plasticity
